# rRNA 3'-end processing

Organism: Macaca mulatta
Source: Gene Ontology annotations
Aspect: biological process
Evidence codes: IBA biological aspect of ancestor

Any process involved in forming the mature 3' end of an rRNA molecule.

Genes annotated directly (2):
- REXO1 (RNA exonuclease 1 homolog): involved in, IBA
- REXO5 (RNA exonuclease 5): involved in, IBA

Further genes annotated to more specific terms (12):
A0A5F7ZBM1 ERI1 ERI2 ERI3 EXOSC1 EXOSC10 EXOSC2 EXOSC3 EXOSC7 EXOSC8 EXOSC9 RPS21

Identifier: GO:0031125
Synonyms: rRNA 3' end processing
Parent terms: is a rRNA processing; is a RNA 3'-end processing
Child terms with annotated genes: endonucleolytic cleavage to generate mature 3'-end of SSU-rRNA from (SSU-rRNA, 5.8S rRNA, LSU-rRNA) (1); exonucleolytic trimming to generate mature 3'-end of 5.8S rRNA from tricistronic rRNA transcript (SSU-rRNA, 5.8S rRNA, LSU-rRNA) (11)
